negative regulation of cell cycle process (GO:0010948)
Mus musculus, miEAA, GO Annotations indirect mature

microRNAs (13):
- mmu-miR-1195
- mmu-miR-1946a
- mmu-miR-298-5p
- mmu-miR-3089-5p
- mmu-miR-30e-5p
- mmu-miR-5135
- mmu-miR-546
- mmu-miR-665-3p
- mmu-miR-706
- mmu-miR-709
- mmu-miR-758-3p
- mmu-miR-804
- mmu-miR-876-5p
